Disease: Cerebellar ataxia-areflexia-pes cavus-optic atrophy-sensorineural hearing loss syndrome
Species: Homo sapiens
Database: Orphanet rare diseases and associated genes
Description: A rare autosomal dominant neurological disorder characterized by early onset cerebellar ataxia, associated with areflexia, progressive optic atrophy, sensorineural deafness, a pes cavus deformity, and abnormal eye movements.
Identifier: ORPHA:1171
Parent terms: is a Rare syndromic genetic deafness; is a Autosomal dominant cerebellar ataxia type I; is a Syndromic hereditary optic neuropathy

Associated genes (1):
- ATP1A3 (ATPase Na+/K+ transporting subunit alpha 3): disease-causing germline mutation(s) (gain of function), PMID:24468074
